Organism: Homo sapiens
Source: DISEASES (Jensen lab), knowledge channel; confidence from 1 to 5

Genes annotated directly (2):
- SLC7A9 (solute carrier family 7 member 9): confidence 5, MedlinePlus | confidence 4, UniProtKB-KW
- SLC3A1 (solute carrier family 3 member 1): confidence 5, MedlinePlus | confidence 4, UniProtKB-KW

Genes annotated directly: confidence 5, MedlinePlus (27):
TP53, KDM6A, MDM2, RAF1, KMT2C, SPTAN1, RB1, CREBBP, FAT1, ERBB2, PTEN, STAG2, HRAS, KMT2B, PIK3CA, ATM, RHOB, CCNE1, CDKN2A, KMT2D, ARID1A, ELF3, EP300, FGFR3, CDKN1A,
RAC1, KMT2A

Further genes annotated to more specific terms (17):
PAX2, DSTYK, EYA1, SIX2, SALL1, GREB1L, SIX5, WNT4, SOX17, FREM1, SIX1, TBX18, GRIP1, FREM2, FRAS1, BMP4, HNF1B

Term: bladder disease
A urinary system disease that is located in the bladder.
Identifier: DOID:365
Synonyms: bladder diseases; urinary bladder disease; urinary bladder diseases
Parent terms: is a urinary system disease
Child terms with annotated genes: Urinary Bladder Neoplasm (27); cystinuria (2); vesicoureteral reflux (17)
